Organism: Homo sapiens
Source: miEAA, miRPathDB GO Biological process mature

microRNAs (10):
- hsa-miR-548x-3p
- hsa-miR-1911-5p
- hsa-miR-548ac
- hsa-miR-548z
- hsa-miR-548d-3p
- hsa-miR-548aq-3p
- hsa-miR-548ae-3p
- hsa-miR-548bb-3p
- hsa-miR-548aj-3p
- hsa-miR-548h-3p

microRNA set: very-low-density lipoprotein particle assembly
